Organism: Gallus gallus
Source: Gene Ontology annotations
Aspect: cellular component
Evidence codes: IBA biological aspect of ancestor; IDA direct assay; IEA electronic annotation

Genes annotated directly (3):
- ALPL (alkaline phosphatase, biomineralization associated): located in, IDA PMID:20026305; IEA
- CKB (creatine kinase B): located in, IDA PMID:20026305
- PHOSPHO1 (phosphoethanolamine/phosphocholine phosphatase): is active in, IBA | located in, IDA PMID:16837257; IEA

Further genes annotated to more specific terms (71):
DICER1, CRYAA, ACY1, GPRC5B, HSPA4, SLC9A3, ARRDC1, PMEL, HAS2, TFRC, RBP4, EPCIP, LAMP2, CD63, FZD4, SNX18, SCNN1A, ALDOB, XPNPEP2, ARC, ANXA1, PROM1L, SLC12A3, SCNN1B, CA4,
PKD1, AGO2, RAP2B, APOA1, SLC30A3, AOC1, FN1, APOA4, SYT4, ABCB6, SLC12A1, HEXDC, FASLG, ALB, ARRDC4, RAB11A, APOA5, SLC11A2, CD81, YBX1, TOLLIP, SLC26A4, SDCBP, GPRC5C, ANPEP,
AP3D1, PROM1, BLOC1S6, NSUN2, CD47, CUBN, ITGA2B, VASN, EGF, CD9, HSPA8, SCNN1G, PKHD1, BLOC1S5, NAGLU, QSOX1, AQP2, AQP1, HSPD1, GPRC5A, PROM2

GO term: extracellular membrane-bounded organelle
Organized structure of distinctive morphology and function, bounded by a lipid bilayer membrane and occurring outside the cell.
Identifier: GO:0065010
Synonyms: extracellular membrane-enclosed organelle
Parent terms: is a membrane-bounded organelle; is a extracellular organelle
Child terms with annotated genes: extracellular vesicle (72)
